Organism: Mus musculus
Source: Mouse Genome Informatics, Mammalian Phenotype annotations of single-gene genotypes

Genes whose perturbation gives this phenotype (10):
- Bmal1 (basic helix-loop-helix ARNT like 1): Bmal1<tm1Bra>/Bmal1<tm1Bra> PMID:21799179
- Agt (angiotensinogen): Agt<tm1Afu>/Agt<tm1Afu> PMID:8941219
- Efemp2 (epidermal growth factor-containing fibulin-like extracellular matrix protein 2): Efemp2<tm1.2Hiya>/Efemp2<tm1.2Hiya> PMID:20019329
- Thbs1 (thrombospondin 1): Thbs1<tm1Hyn>/Thbs1<tm1Hyn> PMID:9657149
- Pgr (progesterone receptor): Pgr<tm1Bwo>/Pgr<tm1Bwo> PMID:11518735
- Serpind1 (serine (or cysteine) peptidase inhibitor, clade D, member 1): Serpind1<tm1Moto>/Serpind1<+> PMID:17549254
- Ren1 (renin 1 structural): Ren1<tm1Afu>/Ren1<tm1Afu> PMID:10617578
- Vav2 (vav guanine nucleotide exchange factor 2): Vav2<tm1Tnr>/Vav2<tm1Tnr> PMID:17202406
- Itga7 (integrin alpha 7): Itga7<tm1Burk>/Itga7<tm1Burk> PMID:16003770
- Prkcd (protein kinase C, delta): Prkcd<tm1Qxu>/Prkcd<tm1Qxu> PMID:11714742

Phenotype: vascular smooth muscle hyperplasia
increase in the number of normal cells in normal arrangement in the vascular smooth muscle, typically resulting in increased size
Identifier: MP:0005489
Synonyms: hyperplastic vascular smooth muscle; vascular smooth muscle cell hyperplasia
Parent terms: is a abnormal vascular smooth muscle morphology
